Organism: Mus musculus
Source: miEAA, GO Annotations indirect mature

microRNAs (98):
mmu-miR-466l-5p, mmu-miR-511-3p, mmu-miR-434-3p, mmu-miR-669i, mmu-miR-466i-3p, mmu-miR-200a-3p, mmu-miR-669o-3p, mmu-miR-1941-3p, mmu-miR-3473c, mmu-miR-23a-3p, mmu-miR-3061-3p, mmu-miR-669h-3p, mmu-miR-425-5p, mmu-miR-153-3p, mmu-miR-34c-5p, mmu-miR-712-5p, mmu-miR-410-3p, mmu-miR-1191a, mmu-miR-338-3p, mmu-miR-15a-5p, mmu-miR-142a-3p, mmu-miR-684, mmu-miR-694, mmu-let-7a-5p, mmu-miR-210-3p,
mmu-miR-149-5p, mmu-miR-669k-3p, mmu-miR-126a-5p, mmu-miR-466i-5p, mmu-miR-211-5p, mmu-miR-448-3p, mmu-miR-374b-5p, mmu-miR-693-3p, mmu-miR-203-3p, mmu-miR-200b-3p, mmu-miR-497a-5p, mmu-miR-181a-5p, mmu-miR-204-5p, mmu-miR-3082-3p, mmu-miR-137-3p, mmu-miR-22-3p, mmu-miR-330-5p, mmu-miR-466k, mmu-miR-340-5p, mmu-miR-429-3p, mmu-miR-326-3p, mmu-miR-686, mmu-miR-3971, mmu-miR-9-5p, mmu-miR-200c-3p,
mmu-miR-455-3p, mmu-miR-145a-5p, mmu-miR-1192, mmu-miR-133a-3p, mmu-miR-615-5p, mmu-miR-466d-5p, mmu-miR-181c-5p, mmu-miR-344e-3p, mmu-miR-692, mmu-miR-495-3p, mmu-miR-690, mmu-miR-181d-5p, mmu-miR-2861, mmu-miR-27a-3p, mmu-miR-324-3p, mmu-miR-369-3p, mmu-miR-185-5p, mmu-miR-669a-3-3p, mmu-miR-1894-5p, mmu-miR-329-3p, mmu-miR-758-3p, mmu-miR-126a-3p, mmu-miR-30e-5p, mmu-miR-181b-5p, mmu-miR-680,
mmu-miR-675-3p, mmu-miR-344d-3p, mmu-miR-669a-3p, mmu-miR-5101, mmu-miR-19a-3p, mmu-miR-669j, mmu-miR-1912-3p, mmu-miR-129-5p, mmu-miR-155-5p, mmu-miR-203-5p, mmu-miR-21a-5p, mmu-miR-34b-3p, mmu-miR-467g, mmu-miR-183-5p, mmu-miR-92a-3p, mmu-miR-760-5p, mmu-let-7b-5p, mmu-miR-20a-5p, mmu-miR-1948-3p, mmu-miR-17-5p, mmu-miR-363-3p, mmu-miR-343, mmu-miR-362-3p

microRNA set: embryonic forelimb morphogenesis (GO:0035115)
